# ARTEMISININ

Organism: Homo sapiens
Source: DGIdb

Targets (9):
- CYP2B6 (cytochrome P450 family 2 subfamily B member 6): PharmGKB
- ALDH1A1 (aldehyde dehydrogenase 1 family member A1): DTC
- NR1I2 (nuclear receptor subfamily 1 group I member 2): PharmGKB
- HTT (huntingtin): DTC
- ATP2A1 (ATPase sarcoplasmic/endoplasmic reticulum Ca2+ transporting 1): TTD
- CYP3A4 (cytochrome P450 family 3 subfamily A member 4): PharmGKB
- TARDBP (TAR DNA binding protein): DTC
- AR (androgen receptor): DTC
- CYP2A6 (cytochrome P450 family 2 subfamily A member 6): PharmGKB
